Organism: Homo sapiens
Source: Enrichr library GO Biological Process 2026
Set type: genes annotated to a Gene Ontology biological process
Resource: http://www.geneontology.org/

Genes (25):
CACNA1H, CACNA2D1, SLC24A1, TRPV2, TRPV3, TRPM2, ATP2B4, CACNA1S, CACNA1F, CACNA1C, CACNA1A, TRPV6, SLC24A2, CACNA1E, CACNA1I, CACNA1D, TRPV4, CACNA1B, CACNA1G, TRPV1, NALF2, TRPV5, SLC24A4, TRPM1, NALF1

Gene set: Calcium Ion Import Across Plasma Membrane (GO:0098703)
